# pachydermoperiostosis

Organism: Homo sapiens
Source: GenCC gene-disease validity submissions

Genes (2):
- SLCO2A1 (solute carrier organic anion transporter family member 2A1): supportive (autosomal recessive, Orphanet) PMID:22197487 PMID:22331663
- HPGD (15-hydroxyprostaglandin dehydrogenase): supportive (autosomal recessive, Orphanet) PMID:18500342

Identifier: MONDO:0009799
